# GOBP_GENERATION_OF_NEURONS

Organism: Homo sapiens
Source: MSigDB 2026.2.Hs, GO biological process

generation of neurons

Members (1243):
ABI1 ABI2 ABI3 ABITRAM ABL1 ABL2 ACAP3 ACP4 ACSL3 ACSL4 ACTB ACTBL2 ACTG1 ACTL6B ACTL8 ADAM17 ADAT2 ADAT3 ADCY10 ADCY6 ADCYAP1 ADGRB1 ADGRB3 ADGRF1 ADGRG1
ADGRL3 ADGRV1 ADNP ADORA2A ADRA2B ADRA2C AFG3L2 AGER AGRN AGTPBP1 AHI1 AIFM1 AKNA AKT1 ALCAM ALK ALKAL1 ALKAL2 ALS2 ALX1 ALX3 ALX4 AMIGO1 AMIGO3 ANAPC2
ANK3 ANKRD1 ANKRD24 ANKRD27 ANKS1A ANOS1 APBB1 APLP1 APLP2 APOA4 APOD APOE APP ARC AREG ARF4 ARF6 ARFGEF1 ARHGAP32 ARHGAP33 ARHGAP35 ARHGAP4 ARHGAP44 ARHGEF2 ARHGEF25
ARHGEF40 ARK2C ARL3 ARMCX5-GPRASP2 ARSB ARTN ARX ASCL1 ASCL2 ASTN1 ASTN2 ATAT1 ATCAY ATF1 ATF4 ATL1 ATOH1 ATOH7 ATP1B2 ATP2B2 ATP7A ATP8A2 ATP8B1 ATP9A ATXN10
AUTS2 AVIL B2M B4GALT5 B4GALT6 BAG5 BAIAP2 BBS4 BCCIP BCHE BCL11A BDNF BEND6 BHLHA15 BHLHE22 BHLHE23 BICDL1 BIN1 BLOC1S1 BLOC1S2 BLOC1S3 BLOC1S4 BLOC1S5 BLOC1S6 BMP2
BMP5 BMP7 BMPR1A BMPR2 BOC BRINP1 BRINP2 BRINP3 BRSK1 BRSK2 BSG BTBD3 BTG2 BTG4 C12orf57 C1QA C21orf91 C3 C9orf72 CACNG7 CALR CAMK1 CAMK1D CAMK2A CAMK2B
CAMK2G CAMSAP1 CAMSAP2 CAMSAP3 CAPRIN1 CAPRIN2 CARM1 CASP3 CASZ1 CBFA2T2 CBLN1 CCDC88A CCK CD38 CD3E CDC20 CDC42 CDC50A CDH1 CDH2 CDH23 CDHR1 CDHR2 CDK16 CDK5
CDK5R1 CDK5R2 CDK5RAP1 CDK5RAP2 CDK5RAP3 CDK6 CDKL3 CDKL5 CDNF CELSR1 CELSR2 CELSR3 CEND1 CEP290 CEP85L CERS2 CFAP418 CFL1 CFLAR CHD5 CHN1 CHODL CHRD CHRNA3 CHRNA7
CHRNB2 CIB1 CIT CLASP2 CLN5 CLRN2 CLSTN3 CNTF CNTN1 CNTN2 CNTN4 CNTN5 CNTN6 CNTNAP1 CNTNAP2 COBL COL3A1 COPS2 CPEB3 CPNE1 CPNE5 CPNE6 CPNE8 CPNE9 CRB2
CRMP1 CRTAC1 CSF1R CSMD3 CSNK1D CSPG5 CTF1 CTNNA1 CTNNA2 CTNNB1 CTNND2 CTTN CUL5 CUL7 CUX1 CUX2 CX3CL1 CX3CR1 CXCL12 CYFIP1 CYFIP2 DAB1 DAB2 DAB2IP DAG1
DBN1 DBNL DCC DCDC2 DCHS2 DCLK1 DCT DCX DDIT4 DDX56 DENND5A DGKG DGUOK DHFR DHFRP1 DHX36 DIAPH1 DICER1 DIP2A DIP2B DISC1 DISP3 DIXDC1 DKK1 DLG2
DLG4 DLG5 DLL1 DLL4 DLX1 DLX2 DLX3 DMD DNAAF4 DNER DNM2 DNMT3A DOCK10 DOCK7 DPYSL3 DPYSL5 DRAXIN DRD1 DRD2 DRGX DSCAM DSCAML1 DTNB DTNBP1 DTX1
DVL1 DVL2 DVL3 DZANK1 ECE1 ECT2 EDN1 EDN2 EDN3 EDNRA EDNRB EEF2K EFHC2 EFNA1 EFNA2 EFNA3 EFNA4 EFNA5 EFNB1 EFNB2 EFNB3 EGFR EHD1 EIF2AK4 ELP3
EMB EML1 EMX1 EMX2 EN1 EN2 ENAH ENC1 EOMES EP300 EPB41L3 EPHA10 EPHA3 EPHA4 EPHA5 EPHA6 EPHA7 EPHA8 EPHB1 EPHB2 EPHB3 EPHB6 EPO EPOP ERBB2
ERBB3 ERBB4 ERCC2 ERCC3 ERCC6 ESRP1 ESX1 ETV1 EVL EZH2 FAIM2 FAM151B FARP1 FARP2 FAT3 FAT4 FBLL1 FBXO38 FBXO7 FBXW8 FES FEZ1 FEZ2 FGF13 FGF20
FGF8 FGFR1 FGFR2 FIG4 FIGNL2 FKBP4 FLNA FLRT1 FLRT3 FMR1 FOLR1 FOS FOXA1 FOXA2 FOXB1 FOXN4 FOXO3 FOXO6 FOXP2 FRMD7 FRY FRYL FUT9 FYN FZD1
FZD10 FZD2 FZD3 FZD4 FZD5 FZD7 FZD8 GABRA5 GABRB1 GABRB2 GABRB3 GAK GAP43 GAS7 GATA2 GBA2 GDF11 GDF5 GDI1 GDNF GDPD5 GFI1 GFRA1 GFRA3 GHRL
GLI2 GOLGA4 GORASP1 GPC2 GPM6A GPM6B GPR161 GPR37 GPRASP3 GPRIN1 GPRIN2 GPRIN3 GRID2 GRIN3A GRIP1 GRM5 GRM7 GRN GRXCR1 GSK3A GSK3B GSX1 GSX2 HAND2 HDAC2
HDAC5 HDAC6 HDGFL3 HECW1 HECW2 HES1 HES5 HEY1 HEYL HIPK1 HIPK2 HMCN2 HMGB1 HOXD3 HS6ST1 HSP90AA1 ID1 ID2 ID3 ID4 IER2 IFT88 IGF2BP1 IGLON5 IGSF10
IGSF9 IL15RA IL1RAPL1 IL2 IL6 IMPACT INHBA INPP5F INS INSM1 INSM2 IQSEC1 IRX1 IRX2 IRX3 IRX4 IRX5 IRX6 ISL1 ISL2 ISLR ISLR2 ISX ITGA1 ITGA4
ITGA6 ITM2C ITSN1 ITSN2 JAG2 JAK2 JUP KALRN KANK1 KAT2B KATNB1 KCNA1 KCNB1 KCNIP2 KCNQ1 KCTD11 KCTD12 KDM1A KHDC3L KIAA0319 KIAA0319L KIAA1755 KIDINS220 KIF13B KIF1A
KIF20B KIF21A KIF26A KIF5C KIFBP KLF7 KLHL1 KLK6 KLK8 KNDC1 KREMEN1 L1CAM LAMB1 LDB1 LGI1 LGI4 LGR6 LHX1 LHX2 LHX3 LHX4 LHX5 LHX6 LHX8 LHX9
LIMK1 LINGO1 LLGL1 LLPH LMO4 LMX1A LMX1B LONRF2 LPAR1 LRP12 LRP2 LRP4 LRP6 LRP8 LRRC4C LRRC7 LRRK2 LST1 LTK LYN LYPLA2 LZTS1 LZTS3 MACF1 MAG
MAGI2 MANF MAP1A MAP1B MAP1S MAP2 MAP2K1 MAP3K13 MAP4 MAP6 MAP7D2 MAPK8IP2 MAPK8IP3 MAPRE3 MAPT MARK1 MARK2 MBD1 MBOAT1 MCF2 MDGA1 MDGA2 MDK MDM2 MECP2
MED1 MEF2A MEF2C MEGF8 MEST MET METRN METTL14 METTL3 MFSD2A MGARP MICALL1 MICALL2 MICOS10-NBL1 MINAR1 MINK1 MIR125A MIR133B MIR137 MIR146A MIR200C MIR210 MIR219A1 MIR221 MIR222
MIR431 MIR511 MMD MMD2 MMP2 MNX1 MOSMO MOV10 MPDZ MT3 MTCH1 MTPN MTR MUL1 MYCBP2 MYEF2 MYLIP MYO16 MYO3B MYO6 MYO7A MYO9A MYOC MYOT MYPN
MYT1L NAP1L2 NAV1 NAV2 NBL1 NCAM1 NCDN NCKAP1 NCKAP1L NCKIPSD NCOA1 NCS1 NDE1 NDEL1 NDNF NDRG4 NECTIN1 NEDD4 NEDD4L NEFH NELL2 NEO1 NEU4 NEURL1 NEUROD1
NEUROD2 NEUROD4 NEUROD6 NEUROG1 NEUROG2 NEUROG3 NEXMIF NEXN NF1 NFASC NFE2L2 NFIB NGEF NGF NIF3L1 NIPBL NKD1 NKX2-5 NLGN1 NLGN2 NLGN3 NLGN4X NMNAT2 NNAT NOP56
NOP58 NOTCH1 NOTCH2 NOTCH3 NOTO NOVA2 NPR2 NPTN NPTX1 NPY NR2E3 NR2F1 NR4A2 NRBP2 NRCAM NRDC NREP NRL NRN1 NRN1L NRP1 NRP2 NRTN NRXN1 NRXN3
NSMF NTF3 NTF4 NTM NTN1 NTN3 NTN4 NTNG1 NTNG2 NTRK1 NTRK2 NTRK3 NUMB NUMBL NYAP1 NYAP2 OBSL1 OGDH OLFM1 OLFM3 OLIG1 OLIG2 OLIG3 OMG OPCML
OPHN1 OSTN OTOGL OTP OTX2 P3H1 PACSIN1 PAFAH1B1 PAK1 PAK2 PAK3 PALLD PALS1 PAQR3 PARD3 PARD6B PARP6 PAX2 PAX4 PAX6 PBX1 PBX2 PBX3 PBX4 PCARE
PCDH12 PCP4 PCSK9 PDLIM5 PDZD7 PDZD8 PEX13 PGRMC1 PHACTR1 PHOX2A PHOX2B PICK1 PIN1 PITPNA PITX2 PITX3 PLA2G10 PLA2G3 PLAA PLEKHG4 PLEKHG4B PLK5 PLP1 PLPPR4 PLPPR5
PLS1 PLXNA1 PLXNA3 PLXNA4 PLXNB1 PLXNB2 PLXNB3 PLXNC1 PLXND1 PMP22 POMGNT2 POSTN POTEE POTEF POTEI POTEJ POTEKP POU3F2 POU4F1 POU4F2 PPFIA2 PPP1CC PPP1R12A PPP1R12B PPP1R12C
PPP1R8 PPP1R9A PPP1R9B PPP2R3A PPP3CB PPT1 PQBP1 PRAG1 PRDM12 PRDM13 PREX1 PRICKLE1 PRICKLE2 PRKCA PRKCI PRKCQ PRKD1 PRKG1 PRKN PRMT1 PRNP PROM1 PROX1 PSD PSEN1
PSPN PTBP1 PTCH1 PTEN PTF1A PTK2 PTK2B PTK6 PTK7 PTN PTPN1 PTPN9 PTPRD PTPRG PTPRH PTPRJ PTPRK PTPRM PTPRO PTPRS PTPRT PTPRU PTPRZ1 PUM2 RAB10
RAB11A RAB13 RAB17 RAB21 RAB29 RAB35 RAB37 RAB3A RAB6A RAB6B RAB8A RAC1 RAC3 RACGAP1 RAP1A RAP1GAP RAP2A RAPGEF1 RAPGEF2 RAPGEF6 RARA RASAL1 RASGRF1 RB1 RDH13
RELN REST RET RETREG3 RFX6 RGMA RGS2 RHBDF2 RHOA RHOXF1 RHOXF2 RHOXF2B RIC1 RIMS1 RIMS2 RIT2 RMP64 RND1 RNF112 RNF157 RNF6 RNF7 ROBO1 ROBO2 ROBO3
ROBO4 ROCK1 RORB RP1 RP1L1 RPGR RPS6KA5 RTCA RTN1 RTN2 RTN3 RTN4 RTN4IP1 RTN4R RTN4RL1 RTN4RL2 RUFY3 RUNX1 RUNX2 RUNX3 RYK S100A6 S100A9 S100B S1PR1
SALL1 SAMD11 SAMD14 SAMD7 SARM1 SCARB2 SCARF1 SCLT1 SCN11A SCN1B SCYL2 SDC2 SDCCAG8 SDK2 SEMA3A SEMA3B SEMA3C SEMA3D SEMA3E SEMA3F SEMA3G SEMA4A SEMA4B SEMA4C SEMA4D
SEMA4F SEMA4G SEMA5A SEMA5B SEMA6A SEMA6B SEMA6C SEMA6D SEMA7A SEPTIN14 SEPTIN4 SERPINF1 SERPINI1 SERTM2 SETX SEZ6 SF3A2 SFRP1 SFRP2 SGK1 SH3GL2 SH3GL3 SH3RF1 SHANK1 SHANK3
SHH SHOC2 SHOX2 SHTN1 SIAH1 SIN3A SIPA1L1 SIX1 SIX3 SIX4 SKIL SLC12A5 SLC23A2 SLC25A46 SLC30A1 SLC39A12 SLC44A4 SLC4A7 SLC6A4 SLC9A6 SLIT1 SLIT2 SLIT3 SLITRK1 SLITRK2
SLITRK3 SLITRK4 SLITRK5 SLITRK6 SMAD1 SMAD3 SMAD4 SMARCA1 SMARCD3 SMIM45 SMN1 SMN2 SMO SMURF1 SNAP25 SNAPIN SNPH SNU13 SNX3 SNX32 SOCS7 SOD1 SOS1 SOX1 SOX11
SOX12 SOX14 SOX15 SOX2 SOX21 SOX3 SOX4 SOX5 SOX8 SOX9 SPAST SPG11 SPINK5 SPOCK1 SPP1 SPRY3 SPTBN4 SRCIN1 SRF SRGAP2 SRGAP2C SRRM4 SS18L1 SSNA1 ST8SIA2
STAT3 STAU2 STK11 STK24 STMN1 STMN2 STMN3 STMN4 STMND1 STRC STRN STX1B STX3 STXBP1 STYXL1 SULT4A1 SVBP SYT1 SYT17 SYT2 SYT3 SYT4 SZT2 TAFA1 TANC2
TAOK1 TAOK2 TBC1D23 TBC1D24 TBCD TBR1 TBX20 TCF3 TCF4 TDP2 TEAD3 TENM1 TENM2 TENM3 TENM4 TGFB1 TGFB2 TGFBR1 TH THOC2 THY1 TIAM1 TIAM2 TMEM106B TMEM108
TMEM132E TMEM216 TNFRSF21 TNIK TNN TNR TNXB TOPORS TOR1A TOX TPRN TRAK1 TRAK2 TRAPPC4 TRIM32 TRIM46 TRIO TRPC5 TRPV2 TRPV4 TSC22D4 TSKU TSPO TUBA1A TUBA1B
TUBA1C TUBA4A TUBB2A TUBB2B TUBB3 TUBGCP2 TULP1 TUNAR TWF2 UBB UCN UGCG UGDH UGT8 UHMK1 ULK1 ULK2 ULK4 UNC13A UNC5A UNC5B UNC5C UNC5D UNK UQCRQ
USH1C USH2A USP33 USP9X VANGL2 VAPA VASH2 VASP VAX1 VAX2 VCAM1 VEGFA VEGFD VIM VLDLR VPS13B VPS54 VRK1 VSX1 VWC2 VXN WASF1 WASHC5 WASL WDR62
WHRN WNK1 WNT1 WNT10A WNT10B WNT11 WNT16 WNT2 WNT2B WNT3 WNT3A WNT4 WNT5A WNT5B WNT6 WNT7A WNT7B WNT8A WNT8B WNT9A WNT9B XBP1 XRN2 YTHDF1 YWHAG
YWHAH YWHAZ ZC4H2 ZDHHC15 ZDHHC17 ZEB1 ZFYVE27 ZHX2 ZIC3 ZMIZ1 ZMYND8 ZNF296 ZNF335 ZNF365 ZNF609 ZNF804A ZPR1 ZSWIM6

Exact source: GO:0048699
